# premature menopause

Organism: Homo sapiens
Source: Harmonizome dataset DISEASES Text-mining Gene-Disease Association Evidence Scores
Set type: disease
Association: gene-disease associations from automated text-mining of biomedical literature
Measurement: association by text-mining

Genes (38):
AMH, GNRH1, FMR1, FSHR, NRIP1, DCAF6, BMP15, GDF9, FUT3, MAEA, AMFR, CYCS, WRN, BRCA1, PTER, BRCA2, UBC, STAR, ST14, HSD17B6, ESR1, SHBG, MN1, PHB1, ANKRD11,
GALT, PRL, TP63, FOXL2, POLG, DDC, CALCA, SOX9, CYP2C19, MLX, CTSC, CYP2B6, MBTPS1
